Organism: Homo sapiens
Source: Harmonizome dataset GeneRIF Biological Term Annotations
Set type: biological term
Association: gene-biological term associations from literature-supported statements describing functions of genes
Measurement: association by literature curation

Genes (432):
ABCB1, ABCB11, ABCB4, ABCC2, ABCC6, ABCC8, ACADVL, ACE, ACE2, ACVR1B, ADAM10, ADAMTS13, ADIPOQ, ADRB1, ADRB2, AFDN, AFG3L2, AGXT, AHCY, AKT1, ANGPTL3, ANKRD11, ANXA2, APC, APOA1,
APOA5, APOE, APOH, APP, AR, ARHGAP29, ARHGAP4, ATM, ATP7A, ATR, ATRX, ATXN3, AVP, AVPR2, AZF1, B2M, BANF1, BBC3, BCL2, BCL2L1, BDNF, BECN1, BID, BMPR2, BOLL,
BRAF, BRCA1, BSND, BZW2, C3, C4A, C4B, CACNA2D4, CAPN1, CASP14, CASP2, CASP3, CASR, CAST, CAV1, CAV3, CCKAR, CCKBR, CCL2, CD33, CD44, CD83, CDC25C, CDH1, CDK1,
CDKN2A, CDT1, CDY1, CEBPA, CEBPE, CELF2, CERS2, CFH, CFI, CFTR, CHEK1, CHRNA4, CLASP2, CLCN5, CLIC1, CLPB, CNOT7, CNOT8, CNP, COMT, CRKL, CSF1R, CSF3R, CTSB, CTSC,
CXCR4, CYP11A1, CYP17A1, CYP1B1, CYP24A1, CYP27B1, CYP2C19, DAXX, DAZ1, DAZL, DEFB4A, DEGS1, DIO2, DLK1, DMD, DNAJB6, DNMT3B, DPY30, DRD2, DRD3, DUOX2, DUSP1, DYNC2H1, DYRK1A, E2F1,
EBAG9, EFEMP1, EFS, EGFR, ELL, ELN, ERBB3, ERGIC2, ERO1A, ESR1, ETS1, F11, F12, F5, F8, F9, FANCD2, FDPS, FEN1, FGF10, FGF7, FGFR3, FLCN, FLG, FLNA,
FLT1, FLT3, FMR1, FOSB, FOXN3, FSHB, GATA3, GATA6, GDNF, GEMIN2, GH1, GHR, GHRL, GJA1, GJB1, GLI2, GLI3, GNLY, GNRHR, GOLGB1, GPR143, GRIA1, GRIK2, GRK7, GRM8,
GSTP1, GTF2A1L, GTF2I, GTF3C1, HAND2, HBEGF, HCN4, HCRT, HES6, HLA-A, HLA-B, HLA-DQB1, HPRT1, HPSE, HRG, HSP90AA1, HSPA1A, HSPA4, HTT, IFNA2, IFNG, IFNGR1, IFNGR2, IFNL3, IGF1,
IGFBP3, IGSF1, IKBKE, IKBKG, IL12RB1, IL17A, IL21, IL2RA, IL6, IL7, INSR, ITGA2B, ITGB3, ITLN1, ITLN2, JAK2, JAK3, JBS, KCNMA1, KCNT1, KDR, KIT, KLF4, KMT2A, KMT2D,
KNG1, KRAS, LAMA2, LBH, LCK, LEP, LEPR, LGI1, LGI2, LILRB1, LIPG, LMNA, LMNB2, LPL, LYZ, MAD1L1, MAGI1, MAP3K1, MAPK1, MAPK3, MC1R, MC4R, MCM4, MDM2, MGMT,
MITF, MKNK1, MKNK2, MLH1, MLLT3, MLLT6, MME, MPZ, MSH2, MSH6, MST1R, MT-ATP6, MT-ND3, MTFR1, MYC, MYOC, NAA10, NAV3, NBN, NDNF, NDUFA1, NEUROD1, NFKB1, NFKB2, NFKBIA,
NNT, NOTCH3, NR1H2, NR1H3, NR1I2, NR3C1, NR5A1, NSD1, NTHL1, NUAK2, P2RY12, PARK7, PARP1, PAX3, PDCD6IP, PDGFD, PDGFRB, PECAM1, PER3, PGR, PIGM, PIK3R1, PKD1, PLAUR, PLCB1,
PLIN1, PLP1, PML, PMP22, POLG, POU2F3, PPARA, PPARG, PPP2R1A, PRDM16, PRKAA2, PRKAR1A, PRKCB, PRKCD, PRKCE, PRNP, PROM1, PRPF31, PSEN1, PSEN2, PTEN, PTN, PTX3, PYCARD, QSOX1,
RAD21, RAD23B, RARA, RARB, RASA1, RB1, RBP4, RBPJ, REG3A, RETN, RHCE, RHD, RNF212, ROCK1, RPA1, RPS14, RRP8, RTN2, RUBCNL, RUNX1, RXRB, SCN1A, SCN1B, SCN2A, SCN5A,
SCN8A, SCN9A, SDC1, SERPINB5, SETX, SFPQ, SFTPA2, SGK1, SGPL1, SH3RF3, SHOX, SIGLEC14, SIGLEC5, SLC10A1, SLC12A2, SLC12A3, SLC16A2, SLC1A2, SLC22A3, SLC25A22, SLC4A1, SLC4A4, SLC5A8, SLC6A4, SMN1,
SNCA, SOX2, SP140, SPAST, SPTA1, SRSF3, STAT3, STK11, SUMO1, SYN1, TAC1, TANC1, TBC1D24, TEK, TERF1, TERT, TET2, TFAP2B, TFRC, TGFB1, TGFBR3, THRB, TIA1, TINF2, TLR7,
TMEM70, TMPRSS6, TNF, TNFRSF10A, TNFRSF11A, TNFSF10, TNS3, TOP1, TP53, TP63, TP73, TPP1, TRB, TRG, TRIM28, TRNT1, TRPC3, UBE3A, UCHL1, UGT1A1, UGT1A6, VAPB, VDR, VEGFA, VHL,
WAS, WNT7A, WRN, WT1, XBP1, XPC, ZFP36

Gene list: partial
